Disease: Neurological ventriculitis
Species: Homo sapiens
Database: DisGeNET, all sources
UMLS: C1455718
Class: Disease or Syndrome

Score below 0.1, mostly text-mined (10):
CSF2, LAMC2, IL6, TNF, CRP, IFNG, IL1B, MYD88, PLAT, TLR4
